Organism: Homo sapiens
Source: DSigDB
Evidence: approved drug, ChEMBL activity

Targets (6):
- CYP3A4 (cytochrome P450 family 3 subfamily A member 4): Potency 12589.3 nM
- GMNN (geminin DNA replication inhibitor): Potency 15848.9 nM; Potency 4109.5 nM; Potency 3662.6 nM
- HSD17B10 (hydroxysteroid 17-beta dehydrogenase 10): Potency 31622.8 nM
- KDM4E (lysine demethylase 4E): Potency 14125.4 nM
- POLK (DNA polymerase kappa): Potency 100000.0 nM
- RAD54L (RAD54 like): AC50 56630.0 nM

Compound: Prazosin hydrochloride
